Organism: Homo sapiens
Source: Harmonizome dataset COMPARTMENTS Experimental Protein Localization Evidence Scores
Set type: cellular component
Association: protein-cellular component associations by integrating evidence from experimental studies
Measurement: association by data aggregation

Genes (190):
TMPO, TPR, LMNB1, EMD, PCM1, RNF6, NUP153, PALB2, RAB29, SUN2, BKGD, TOR1AIP1, PCSK7, SYNE2, NUP35, SENP1, NLRP10, DHRS4, SLC2A13, TOR1A, KIAA0930, RPS6KA2, ZNF487, ZNF484, SDCBP,
ZBTB41, SLC16A3, LCORL, PROCA1, RNF5, TCHHL1, LBR, CORO1C, GPR183, GTPBP4, SLC39A10, RETREG3, FAM169A, NOPCHAP1, TRIB3, POFUT4, ANKRD45, DHX37, CAPG, ERC1, CCDC34, TBC1D22B, COPZ1, LEMD2, CMSS1,
DGKH, CSKMT, CENPT, NDUFB4, TNKS, FZR1, SAMD15, PGRMC2, STPG1, EOGT, RECQL5, CDS1, CCDC125, CREB3L4, TSPO, ARHGAP10, ZNF124, BMPR1B, ZNF521, CADM4, ZMYM2, BCO2, CYB5D2, PRPF38A, SNUPN,
INTS14, RB1CC1, MIB1, EIF2B4, ZNF749, ZBTB4, NEK1, POM121C, NUP50, TXNDC9, THAP7, ATE1, ZNF329, DNAJC2, SUMO1, RBMX2, ULBP3, DAO, CRAT, TMEM97, TENT4A, ARFGAP1, RNF157, KPNB1, TET1,
RFX7, UGT8, TMEM205, AHCTF1, MRPS14, MRPS15, HSD17B1, WDR3, KIF3C, RABAC1, C5orf22, MKRN1, CUEDC2, CERS2, TRAPPC11, AAAS, SYNE1, TBC1D19, CNKSR3, GCH1, METRN, ZC3HC1, NUP155, CCDC77, NSD2,
APEH, MARK3, ZNF213, HFE, FAM76B, DKK1, CCDC71, BRIP1, NHSL3, NUP62, GPN3, EPCAM, EPGN, SLC75A1, C2orf42, PROS1, PHF20, YBX1, AEN, EVI2B, AMPD3, ANXA5, ANXA1, DNAJB9, DNAJB2,
RCC1, ARL6IP6, CEP170, PUM2, TMX4, IL33, HSD17B10, XPO1, BRAP, PSAT1, ABHD18, C2CD2L, ZNF407, CDC14B, IL18BP, CKAP2L, CASC3, ZBTB1, MSTO1, NAV3, KRTAP25-1, SIPA1L3, MRPS23, TMEM109, NANP,
PALM3, KIAA1549, AKIRIN1, ARFGEF2, RAP1GAP2, TNRC18, BLTP3A, STARD13, ARMCX6, CEP70, IPO5, AK9, ANKRD37, MRTO4, BRDT

Gene set: nuclear envelope
The double lipid bilayer enclosing the nucleus and separating its contents from the rest of the cytoplasm; includes the intermembrane space, a gap of width 20-40 nm (also called the perinuclear space). (Gene Ontology, GO_0005635)
